GO term: ATP-dependent activity, acting on DNA
Species: Saccharomyces cerevisiae S288C
Database: Gene Ontology annotations
Description: Catalytic activity that acts to modify DNA, driven by ATP hydrolysis.
Identifier: GO:0008094
Synonyms: adenosinetriphosphatase (DNA-dependent); ATPase activity, acting on DNA; ATPase, acting on DNA; DNA dependent ATPase activity; DNA-dependent adenosinetriphosphatase activity; DNA-dependent ATPase activity
Parent terms: is a catalytic activity, acting on DNA; is a ATP-dependent activity
Child terms with annotated genes: DNA helicase activity (41); DNA clamp loader activity (7); DNA topoisomerase type II (double strand cut, ATP-hydrolyzing) activity (2); DNA translocase activity (6); DNA/RNA helicase activity (6); ATP-dependent chromatin remodeler activity (14); ATP-dependent DNA damage sensor activity (14)
Aspect: molecular function
Evidence codes: IBA biological aspect of ancestor; IC inferred by curator; IDA direct assay; IEA electronic annotation; IMP mutant phenotype; ISS sequence or structural similarity; NAS non-traceable author statement

Genes annotated directly (15):
- CHD1 (chromatin-remodeling ATPase CHD1): enables, IDA PMID:10811623
- DMC1 (recombinase DMC1): enables, IDA PMID:41206037; IEA; IBA
- IRC20 (E3 ubiquitin-protein ligase IRC20): enables, IBA
- MSH1 (mismatch repair ATPase MSH1): enables, IDA PMID:7961999
- RAD16 (DNA repair protein RAD16): contributes to, IDA PMID:9497356
- RAD26 (DNA-dependent ATPase RAD26): enables, IDA PMID:8702468
- RAD3 (TFIIH/NER complex ATP-dependent 5'-3' DNA helicase subunit RAD3): enables, IDA PMID:2957691
- RAD5 (DNA helicase RAD5): enables, IDA PMID:17936713; IBA
- RAD51 (recombinase RAD51): enables, IDA PMID:8066464; IEA; IBA
- RAD55 (putative DNA-dependent ATPase RAD55): enables, ISS PMID:8181742
- RAD57 (putative DNA-dependent ATPase RAD57): enables, IBA; ISS PMID:8181742
- RAD7 (UV-damaged DNA-binding protein RAD7): contributes to, IDA PMID:9497356
- RDH54 (DNA-dependent ATPase RDH54): enables, IDA PMID:10970884; IMP PMID:16831867
- RSC1 (RSC subunit protein RSC1): contributes to, IC PMID:10619019
- ULS1 (translocase ULS1): enables, IBA; ISS PMID:9271422

Genes annotated directly: enables, IEA (4):
- ISW1 (chromatin-remodeling ATPase ISW1)
- ISW2 (DNA translocase)
- RVB1 (RuvB family ATP-dependent DNA helicase pontin)
- RVB2 (RuvB family ATP-dependent DNA helicase reptin)

Complexes and other annotated entities (7):
- FUN30 complex: enables, IDA PMID:20075079
- ISW1a chromatin remodeling complex: enables, IDA PMID:12482963
- ISW1b chromatin remodeling complex: enables, IDA PMID:12482963
- ISW2 chromatin remodeling complex: enables, NAS PMID:17491017
- ISW2 chromatin remodeling complex variant 2: enables, NAS PMID:17491017
- NRD1 snoRNA termination complex: enables, NAS PMID:25650800
- Shu complex: enables, IDA PMID:39647428

Further genes annotated to more specific terms (68):
CHL1 CTF18 DBP1 DBP9 DNA2 ECM32 EST3 FUN30 HCS1 HDA3 HFM1 HMI1 HRQ1 IES6 INO80 IRC3 IRC5 MCM2 MCM3 MCM4 MCM5 MCM6 MCM7 MGS1 MLH1
MLH2 MLH3 MPH1 MSH2 MSH3 MSH4 MSH5 MSH6 NAM7 PIF1 PMS1 RAD18 RAD24 RAD54 RAD6 RFC1 RFC2 RFC3 RFC4 RFC5 RRM3 RTT102 SEN1 SGS1 SNF2
SPO11 SRS2 SSL2 STH1 SWC3 SWR1 TOP2 YKU70 YKU80 YPR204W YRF1-1 YRF1-2 YRF1-3 YRF1-4 YRF1-5 YRF1-6 YRF1-7 YTA7
